Organism: Rattus norvegicus
Source: miEAA, GO Annotations indirect mature

microRNAs (1):
- rno-miR-130b-3p

microRNA set: negative regulation of interleukin-18-mediated signaling pathway (GO:2000493)
